Organism: Escherichia coli K-12 MG1655
Source: iModulonDB, dataset precise815
Method: independent component analysis of an RNA expression compendium
Expression variance explained: 0.19%

Member genes:
- rbsD (b3748): D-ribose pyranase [Carbohydrate transport and metabolism]
- rbsA (b3749): ribose ABC transporter ATP binding subunit [Inorganic ion transport and metabolism]
- rbsC (b3750): ribose ABC transporter membrane subunit [Carbohydrate transport and metabolism]
- rbsB (b3751): ribose ABC transporter periplasmic binding protein [Carbohydrate transport and metabolism]
- rbsK (b3752): ribokinase [Nucleotide transport and metabolism]
- rbsR (b3753): DNA-binding transcriptional dual regulator RbsR [Transcription]

iModulon: RbsR+dsrA iModulon
Regulator: dsrA and Crp and RbsR
Category: Carbon Metabolism
Overlap with the known regulon: precision 100%, recall 100%
